Organism: Homo sapiens
Source: Harmonizome dataset InterPro Predicted Protein Domain Annotations
Set type: protein domain
Association: protein-protein domain associations by sequence similarity to domain signatures
Measurement: association by computational motif search

Genes (24):
- CBX1 (chromobox 1)
- CBX2 (chromobox 2)
- CBX3 (chromobox 3)
- CBX4 (chromobox 4)
- CBX5 (chromobox 5)
- CBX6 (chromobox 6)
- CBX7 (chromobox 7)
- CBX8 (chromobox 8)
- CDY1B (chromodomain Y-linked 1B)
- CDY2B (chromodomain Y-linked 2B)
- CDYL (chromodomain Y like)
- CDYL2 (chromodomain Y like 2)
- CHD1 (chromodomain helicase DNA binding protein 1)
- CHD2 (chromodomain helicase DNA binding protein 2)
- CHD3 (chromodomain helicase DNA binding protein 3)
- CHD4 (chromodomain helicase DNA binding protein 4)
- CHD5 (chromodomain helicase DNA binding protein 5)
- CHD6 (chromodomain helicase DNA binding protein 6)
- CHD7 (chromodomain helicase DNA binding protein 7)
- CHD8 (chromodomain helicase DNA binding protein 8)
- CHD9 (chromodomain helicase DNA binding protein 9)
- MPHOSPH8 (M-phase phosphoprotein 8)
- SUV39H1 (SUV39H1 histone lysine methyltransferase)
- SUV39H2 (SUV39H2 histone lysine methyltransferase)

Gene set: Chromo domain
Link: https://www.ebi.ac.uk/interpro/entry/IPR023780
